# TAT

Organism: Homo sapiens
Source: miEAA, NPInter mature

microRNAs (71):
hsa-miR-548t-5p, hsa-miR-3120-3p, hsa-miR-661, hsa-miR-3129-5p, hsa-miR-2054, hsa-miR-125b-2-3p, hsa-miR-3116, hsa-miR-1827, hsa-miR-3176, hsa-miR-410-3p, hsa-miR-4292, hsa-miR-548w, hsa-miR-663b, hsa-miR-942-5p, hsa-miR-650, hsa-miR-183-3p, hsa-miR-200b-3p, hsa-miR-3163, hsa-miR-512-3p, hsa-miR-3143, hsa-miR-199a-3p, hsa-miR-3144-3p, hsa-miR-503-5p, hsa-miR-219a-1-3p, hsa-miR-573,
hsa-miR-3173-3p, hsa-miR-1321, hsa-miR-4317, hsa-miR-770-5p, hsa-miR-3174, hsa-miR-548d-3p, hsa-miR-200a-3p, hsa-miR-548c-3p, hsa-miR-4293, hsa-miR-1299, hsa-miR-1294, hsa-miR-3180-3p, hsa-miR-34b-3p, hsa-miR-545-3p, hsa-miR-600, hsa-miR-199b-3p, hsa-miR-300, hsa-miR-3145-3p, hsa-miR-548b-3p, hsa-miR-1252-5p, hsa-miR-1915-3p, hsa-miR-559, hsa-miR-548j-5p, hsa-miR-548n, hsa-miR-921,
hsa-miR-1257, hsa-miR-145-3p, hsa-miR-103b, hsa-miR-328-3p, hsa-miR-944, hsa-miR-1251-5p, hsa-miR-548p, hsa-miR-508-3p, hsa-miR-4316, hsa-miR-432-3p, hsa-miR-27b-3p, hsa-miR-668-3p, hsa-miR-938, hsa-miR-593-3p, hsa-miR-548h-5p, hsa-miR-548a-5p, hsa-miR-615-3p, hsa-miR-548i, hsa-miR-202-3p, hsa-miR-493-3p, hsa-miR-380-3p
